Organism: Rattus norvegicus
Source: MSigDB C2, Enrichment Map gene sets
Note: members projected from human orthologs

Genes (11):
Cd34, Madcam1, Sell, Itgb1, Itgb2, Itga4, Il1a, Icam2, Itgal, Icam1, Vcam1

Pathway: BIOCARTA_LYM_PATHWAY
